Gene-disease associations from all sources, text mining included, DisGeNET
Organism: Homo sapiens
Each line gives the genes, then the name.

CHEK2 -> Li-Fraumeni Syndrome 2
AA2 -> Lichen planus of nail
COL17A1 -> Lichen planus pemphigoides
PIK3CA -> Lichenoid actinic keratosis
ALK, HLA-DOA, PDCD1, TNFRSF11A -> Lichenoid drug eruption
CLCN1, RBM19, MBD5 -> Lid lag
CD40LG, CD40, AICDA -> Light Fixation Seizure Syndrome
B2M, CALR, CSF3 -> Light chain (AL) amyloidosis
AKT1, BGN, MMP1, IGKV4-1, IGKV1-8 -> Light chain disease
ALB, NCAM1, CUBN -> Light chain myeloma
NUP107 -> Light complexion
CD14, HMOX1, IL1B, NLRP3, HCAR2 -> Light induced retinopathy
LRRK2 -> Lightheadedness
PLG, ELANE -> Ligneous conjunctivitis
MAPT, GRN, PSEN1 -> Limb apraxia
HINT1, HSPB1, SMN1, SMN2, VCP -> Limb fasciculations
SGCD, SGCA, SGCB, DYSF, TCAP -> Limb-girdle muscular dystrophy type 2F
SGCB, DMD, DYSF, TCAP, TRIM32 -> Limb-girdle muscular dystrophy, type 2E
RUNX2, GYG1, PYGM -> Limb-girdle myopathy
SERPING1 -> Limbal edema
HLA-DQB1, HLA-DRB1, LGI1 -> Limbic encephalitis with leucine-rich glioma-inactivated 1 antibodies
RAI1 -> Limit-Setting Sleep Disorder
COL2A1 -> Limitation of knee mobility
MYH7, NIPA1 -> Limitation of movement at ankles
MED12, LGI4 -> Limited elbow extension and supination
SLC26A2, PTH1R, MYOT -> Limited elbow flexion
FZD2, GPC6, KCNK9 -> Limited elbow flexion/extension
DST, COMP, FGFR3, CHST3 -> Limited hip extension
FGF9, SALL4 -> Limited interphalangeal movement
FLNA, FLNC -> Limited knee flexion
FLNB, DYSF, MYOT, GPC6, SELENON -> Limited knee flexion/extension
WFS1 -> Limited mobility of proximal interphalangeal joint
MYH7, TTN, SELENON -> Limited neck flexion
MEOX1, NOG, EHMT1, ANTXR2, GDF6 -> Limited neck range of motion
MYH7, SGCA, RECQL4, GNE, PIEZO2 -> Limited shoulder movement
LAMB2, MYH7, COLQ, GNE, PIEZO2 -> Limited wrist extension
SHOX, SALL4, OPA3 -> Limited wrist movement
COL17A1, LAD1, DSG1, CD274 -> Linear IgA Bullous Dermatosis
HRAS, KRAS, NRAS, FGFR3, PIK3CA -> Linear Verrucous Epidermal Nevus
POMP -> Linear arrays of macular hyperkeratoses in flexural areas
